Disease: megalencephalic leukoencephalopathy with subcortical cysts 1
Species: Rattus norvegicus
Database: Rat Genome Database disease ontology annotations
Description: A megalencephalic leukoencephalopathy with subcortical cysts characterized by early-onset macrocephaly and delayed-onset neurologic deterioration, including cerebellar ataxia, spasticity, epilepsy, and mild cognitive decline, that has material basis in homozygous or compound heterozygous mutation in the MLC1 gene on chromosome 22q13.
Identifier: DOID:0080316
Synonyms: MLC1; MLC1-RELATED CONDITION; Van Der Knaap disease
Parent terms: is a autosomal recessive disease; is a megalencephalic leukoencephalopathy with subcortical cysts
Evidence codes: ISO sequence orthology; ISS sequence or structural similarity

Genes annotated directly (2):
- Hepacam (hepatic and glial cell adhesion molecule): ISO from ClinVar PMID:25741868
- Mlc1 (modulator of VRAC current 1): ISO from OMIM; ISO from ClinVar PMID:11254442; ISS from MouseDO
